Organism: Homo sapiens
Source: DSigDB
Evidence: PubChem bioassay activity

Targets (9):
- ALPG (alkaline phosphatase, germ cell): EC50_Mean 51.3 uM
- ALPL (alkaline phosphatase, biomineralization associated): IC50_Mean 0.407 uM
- EHMT2 (euchromatic histone lysine methyltransferase 2): Potency 3.1623 uM; Potency 10.0 uM
- GAA (alpha glucosidase): Potency 10.0 uM
- GFER (growth factor, augmenter of liver regeneration)
- GSTO1 (glutathione S-transferase omega 1)
- POLI (DNA polymerase iota): Potency 89.1251 uM
- POLK (DNA polymerase kappa): Potency 89.1251 uM
- RACGAP1 (Rac GTPase activating protein 1): IC50 205.62 uM

Compound: (-)-Epicatechin
